Organism: Gallus gallus
Source: Gene Ontology annotations
Aspect: molecular function
Evidence codes: IBA biological aspect of ancestor; IEA electronic annotation

Genes annotated directly (2):
- HPD: enables, IEA; IBA
- HPDL: enables, IEA

GO term: 4-hydroxyphenylpyruvate dioxygenase activity
Catalysis of the reaction: 4-hydroxyphenylpyruvate + O2 = homogentisate + CO2.
Identifier: GO:0003868
Parent terms: is a oxidoreductase activity, acting on single donors with incorporation of molecular oxygen, incorporation of two atoms of oxygen
